Relations of Homo sapiens NRG1 in MSigDB transcription factor motif sets, through Pathway Commons

NRG1 has its expression controlled by AHR; CUX1; EN1; ESRRA; ETS1; FOXA1; FOXC1; FOXF2; FOXJ1; FOXJ2; FOXL1; FOXN1; FOXO1; FOXO3; FOXO4; GTF3A; HAND1; JUN; KLF12; LEF1; MAFG; MAZ; MECOM; MEIS1; MYB.
NRG1 has its expression controlled by MYOD1; NFE2L1; NHLH1; NR1H3; NR1H4; NR3C1; ONECUT1; PAX2; PAX4; PAX5; PAX8; RREB1; RXRB; STAT1; STAT4; TCF3; TEAD1; TP53; ZEB1; ZIC1; ZIC3.